Gene set: Familial atrial tachyarrhythmia-infra-Hisian cardiac conduction disease ORPHA:436242
Species: Homo sapiens
Database: Enrichr library Orphanet Augmented 2021
Set type: genes associated with a disease
Resource: http://www.orphadata.org/

Genes (101):
ACTN2 ADCY5 ADGRB3 AF186192 AKAP6 ANK2 AQP4 ARHGEF9 ATP1A2 C14orf180 CADM2 CAMK2A CAMK2B CASQ1 CASQ2 CDH20 CMYA5 COX6A2 CRYAB CSRP3 CTNNA3 DIPK1C DLG2 DUSP26 ERBB4
FABP3 FAM107A FAM13C FGF1 FXYD1 GABRB1 GABRB2 GRIA3 GRM1 HHATL HMGCLL1 HSPB2 HSPB3 KCNA4 KCNA5 KCNIP1 KLHL41 LDB3 LGI4 LRRC39 LRRC3B LRRC53 LRRTM3 MAGEE2 MAP6
MLIP MT3 MYH6 MYH7 MYL3 MYL7 MYOM1 MYOZ2 NCAM1 NKAIN2 NRAP NRXN1 NTRK2 OPCML OPN4 PDE4DIP PEBP4 PGAM2 PKMP3 PLN PLPP7 PNMA8B PPP1R12B PPP1R1A PPP1R3A
PRKN RAB9B RALYL RBFOX1 RCAN2 RGS7BP RXRG SCN2B SGIP1 SHISA6 SLC6A1 SMPX SMYD1 SNAP91 SORBS1 SPARCL1 SPHKAP STYXL2 SYNPR THBS4 TMEM132C TMEM178A TNNI3K TRDN UBE2QL1
VWC2
